Organism: Homo sapiens
Source: ChEA3 tissue library, other lower GI
Content: genes co-expressed with the factor in samples of this tissue

Co-expressed genes (300):
SREK1, PLEKHG7, SRSF11, PNISR, NUP62CL, RBM25, XIAP, CCDC39, AC026348.1, ZNF83, HSP90AA1, BAZ1A, LUC7L3, ARID4B, ZNF10, THOC2, ZKSCAN1, ENPP5, TRA2A, RP11-632K20.7, NEMF, CFAP70, PNN, CFAP43, GOLGA8J,
RPGR, RP3-382I10.7, CARF, HNRNPDL, SFPQ, METTL4, ZNF326, EMC2, ZNF136, UBXN4, SINHCAF, TMEM167B, RP11-454L9.2, HESX1, RP11-724O16.1, CLK1, EBAG9, MFAP3L, FRA10AC1, CERT1, SPATA18, TTC14, ARGLU1, RNF180, RP11-64D22.1,
CHORDC1, TRIM60P18, PLEKHA1, VN1R83P, POLI, NMD3P1, GPR135, DCDC2, CCAR1, TMEM232, IL5RA, MT-ND5, RBM41, DNAI4, DENR, SLC33A1, CATSPERE, ZRANB2, DTHD1, U2SURP, CTD-2331H12.5, THOC1, B3GALNT1, SLX4IP, RP11-258C19.4,
MAGT1, DDHD2, PPM1K, PAN3, RP4-800G7.3, FOXD4L5, PPWD1, ODR4, CEP290, IFT80, ARID4A, RP11-517P14.7, WDR5B, CNTN3, NAA16, GTF2H2C_2, CCNT2, OSTCP1, PM20D2, ERICH2, MTND6P21, ADAT2, CCT6A3P, SNRNP48, MT-ATP8,
SCAF11, ZNF253, FAM199X, TRMT9B, SLC25A36, RFX3, RP11-397J20.1, RP11-488L18.4, ZNF440, DDX6, NOXRED1, TSGA10, ZFP2, ZNF799, PCMTD2, VCPKMT, CFAP44, RP11-562I5.1, RP3-468K18.6, ZNF117, GPALPP1, CTD-2623N2.3, CEP135, EXOC1, SPRY3,
SEPTIN14, GTPBP10, FGFR1OP2, TRMT13, RP11-110I1.5, ZNF595, AL109927.1, NPHP3, RP11-242D8.2, N4BP2L2, PIGA, RAB2B, BCLAF1, SRSF10, ZNF204P, NSD3, RANP4, AC008746.5, RP11-562I5.2, UFL1, ACTR6, ZDHHC13, ZNF816-ZNF321P, HNRNPA3, UFM1,
CDC42, ZNF626, FMR1, EHF, JRKL, FAM76B, MYSM1, MTX3, PTGES3P2, RP11-797H7.1, MYEF2, TDRP, RP11-115N12.1, DNAL1, GRM5, RP11-458F8.1, TAS2R20, SLC25A30, RP11-326C3.16, GOLGA6L9, TAS2R6P, NKTR, ST8SIA5, RDX, KLHDC1,
MRE11, EFCAB7, ANKRA2, WSB1, GMFB, CEP44, ACTR2, ADGRL4, RP11-382D8.3, LRRC39, SMIM14, STAM2, PAIP1P1, KTN1, RP1-7G5.5, AKAP19, CLHC1, ZFYVE16, UBN2, ERVFRD-3, AC007000.10, ZNF726, CTAGE7P, GXYLT1, BNIP3P17,
DYNC2LI1, RP13-210D15.8, GOLGA8N, ZNF878, TBC1D15, HOOK3, FNBP1L, CTD-2245F17.3, TMEM123, RP11-255H23.5, OCLM, ZNG1B, SLC68A2P, CCDC82, IKZF5, MTND5P28, USP9YP21, TLCD5, MTERF3, YAP1, RP11-474D14.2, BMS1P16, C5orf24, SPEF2, CTD-2561J22.2,
CCP110, RP11-536L3.4, KPNA3, YWHAE, PRKAA2, CEPT1, HERC2P9, FCF1, RP11-82K18.2, RP11-728K20.1, MIER1, SLFN13, RBAK, ZNF680, SET, MDH1B, BBS10, HNRNPH3, SHTN1, ELOCP19, SIX4, FEZ2, PAPOLG, RRM2P3, KRR1,
OMA1, RP11-611L7.2, GLMN, ZMYM6, ZNF615, CCDC66, ERICH3, SYT14, YWHAZP4, TLCD4-RWDD3, RBBP4, ZNF197, CD24, MICU2, SMC5, UTP15, FNBP4, PPP1CB, ZDHHC17, AC069257.6, PRPF40A, ZBTB26, MTND5P1, EIF1AX, SPPL2A,
IGIP, POLG2, HP1BP3, SEC63, ZNF37BP, AIRE, ERI2, ZNF470, AC090954.5, CHIC1, DNTTIP2, OXR1, TAF13, EMCN, ZNF33A, IMPG1, SEPTIN14P4, RP11-1365D11.1, PPM1B, MTATP6P26, VN1R85P, AC008914.1, RP11-365F18.6, CD46, DCAF17

Transcription factor: ZMAT1 (zinc finger matrin-type 1)
